# HOXA10 human tf ARCHS4 coexpression

Organism: Homo sapiens
Source: Enrichr library ARCHS4 TFs Coexp
Set type: genes whose expression correlates most with the named gene across public RNA-seq samples
Resource: http://amp.pharm.mssm.edu/archs4

Genes (299):
MYH2, AMOT, VN1R82P, STAC3, EMD, ALKBH5, KBTBD13, DYRK1B, ZFP36L2, DUS3L, DUSP29, MYOZ3, HOXB3, LMOD2, OR10AE1P, COQ8A, RP11-451G4.2, RP11-294C11.5, SLN, FBXO40, LDB3, PYGM, CASQ1, HOXA6, PPP1R12A,
C10orf71, ANKRD2, SGCA, JPH1, DEPTOR, C1QBP, IDI2, MYADML2, TRA2B, FAM149B1, SLFN11, ACBD3, NME4, LRRC39, PRCC, SMYD1, ACTN2, GEMIN4, PIP5K1A, ASB5, STBD1, ITGA9, RNF220, VGLL2, IGHJ1,
IRS4, PROB1, MYL11, TNNT3, KLHL31, MYPN, FXYD1, HOXD11, ARL6IP4, HOXD13, SUPT3H, ART1, HOXA13, LRRC14B, FHL3, RPS2, GOLGA8N, CAT, TOMM22, FITM1, FAM30B, HOXA5, MYB, ACTN3, COX6A2,
SCN4A, MYL3, RPS2P5, SRSF9, YDJC, ACTA1, TMEM38A, FAM120A, CITED2, CCDC71, ZNF703, FLT3, RP11-766F14.2, JPH2, HOXD8, PERM1, INKA1, PPP1R3C, HNRNPL, HOXC6, RYR1, HOXB5, NRAP, CYTL1, MAZ,
ASB2, HOXA11, MAF1, PFKFB1, PPP1R27, MBD3, ATF4, HNRNPA3P5, YBX3, FHL1, MYLK2, PDCD2, RAD23A, MLST8, CACNA1S, CA3, SEMA6C, ZNF768, HJV, TSHZ1, TEX261, ECSIT, SPINK2, STYXL2, HOXC11,
SVIL, HOXB9, RPS6, FMC1-LUC7L2, SIX1, TPM2, TMEM52, KLHL38, TXLNB, FYCO1, TNNT1, TNNI2, COMT, RPL39, NKX2-3, AGL, HDAC1, RTN2, PACSIN3, SNRNP27, UTP18, RPS3AP30, AC015688.3, MYH7, LBX1,
KLHL40, LRRC75A, SMCO1, UHRF1, RPL3L, TPT1P11, RP11-632C17__A.1, AMPD1, CORO6, HOXD10, MYOM2, HOXC9, MYF6, MRPS2, PGM1, IDH2, HOXC8, HOXC10, HOXA3, KHSRP, HOXC4, MYOZ1, TNNC2, LUZP6, AK2,
PLPP7, PA2G4P3, MEIG1, LNX2, GPD1L, SYPL2, PDLIM3, HOXD9, PPIAP26, RP11-382B18.5, GRWD1, CD34, HSPB6, TCAP, ENO3, P2RX1, C3orf80, PHKA1, DCAF6, RWDD4, ASB10, MAP7, PXMP2, RNF40, SH3BGR,
NIFKP3, MSRB3, MAPK12, SHISA4, NT5C1A, PTGER2, TMEM143, SMTNL1, KLHL15, SMPX, SRL, LRRC20, TRDN, ATP2A1, COQ2, ARMH1, MACROD1, RPS4X, ANKRD23, AP3S1, IGHJ3, APOBEC2, PRKAG3, HOXA7, KLHL41,
IRF2BP1, NKX2-4, TCEA3, TBX15, MYL1, RBM42, CKMT2, PEBP4, DHRS7C, SMTNL2, FBP2, HSPB2-C11orf52, HMGB1, RP11-211A18.1, PGAM2, WRNIP1, RPL7P3, LMO2, CACNG1, PRSS57, EEF1A1P6, WDFY1, RCC1, MFN2, CAND2,
LRRC30, COX7A1, CAV3, ADSS1, UNC45B, PPDPFL, HHEX, CLIC5, FOXC1, MYBPC1, RP6-24A23.6, TLX1, GOLPH3, CSRP3, HOXB6, UBE2SP1, MAMSTR, UCP3, MRPL37, RPS4XP4, TNNC1, MYL2, MB, GAMT, RP11-350O14.18,
TRIM54, MINPP1, FOXRED2, DLX4, DUSP13B, GYS1, BCOR, MACROH2A1, RPL29, KCNJ12, ICMT, HOXA4, CKM, BZW2, RPS2P46, TMOD4, CAPN3, STUB1, MYBPC2, FAM30C, B3GNT2, MYOT, TOMM70, DES
